Organism: Homo sapiens
Source: Orphanet rare diseases and associated genes

Associated genes (1):
- TREH: disease-causing germline mutation(s), (not yet assessed)

Disease: Trehalase deficiency
A rare, genetic, intestinal disease characterized by osmotic diarrhea, abdominal pain and increased rectal flatulence after ingestion of trehalose, a disaccharide found mainly in mushrooms, due to intestinal trehalase deficiency. It occurs primarily in the Greenland population, although cases have also been reported elsewhere.
Identifier: ORPHA:103909
Parent terms: is a Disorder of carbohydrate absorption and transport; is a Congenital intestinal disease due to an enzymatic defect
